Nicotinate and nicotinamide metabolism
Danio rerio, FishEnrichr library KEGG 2019

Set type: genes taking part in a curated pathway

Genes (30):
aox5, aox6, aspdh, enpp1, mibp, mibp2, nadk2, nadka, nadkb, nadsyn1, nampt1, nampt2, naprt, nmnat1, nmnat2, nmnat3, nmrk1, nnt, nt5c1aa, nt5c1ab, nt5c1ba, nt5c1bb, nt5c2a, nt5c2b, nt5c3a,
nt5e, nudt12, pnp5a, pnp6, zgc:64002
